# Nr2c1 (nuclear receptor subfamily 2, group C, member 1)

Organism: Mus musculus
Source: DoRothEA, low-confidence levels D and E
Confidence scale: A (highest, curated) to E (lowest, predicted from motifs or co-expression)

Confidence E, negative mode of regulation (906):
Cep57, Osgep, Defa23, Tmem82, Vps39, Zfp354b, Mrpl11, Mtf2, Tars3, Chlsn, Cdc16, Wars2, Adhfe1, Prelid3b, Zfp449, Zfp641, Frs3, Prkaa1, Col18a1, Iqcn, Rps6kc1, Slc7a7, Shroom1, Srsf5, Ubap2,
Trim13, Defa39, Pigg, Dnajb5, Porcn, Clec2m, Defa28, Mtfmt, Ddx19b, Cramp1, Gprc5c, Usp37, Gtf2ird2, Ddhd2, Emc10, Mtr, Acot1, Vps41, Tent4a, Adss1, Hsp90ab1, Alkbh7, Donson, Traf3ip3, Zfp445,
Atg4d, Sepsecs, Tgfbrap1, Kazald1, Tmprss6, Nfatc2ip, Tas2r116, Prss33, Bbs4, Dnaja3, Sulf1, Rbm17, Inppl1, Epo, Defa24, Rimklb, Phtf2, Prickle4, Tas2r140, Pmpcb, Fam193b, Rnf183, Akap8l, Ccdc39, Zfpm1,
Gatad2b, Cdk5rap1, Dlk2, Caprin2, Bclaf3, Taf11, Fer1l5, Mettl17, Atxn2l, Defa31, Fam229a, Kcna2, Cep95, Mphosph8, Bivm, Zfp566, Ddx17, Rbm44, Glis3, Plekha4, Atf2, Tas2r110, Psme3, Spaca6, G2e3,
Tspear, Nrbp2, AY761185, Usp3, Kansl3, Lrig2, Nhlrc3, Or4d5, Dnajb14, Saxo4, Fhad1, Defa30, Klhdc1, Sh2d1a, Med12, Msmb, Tcerg1, Cldn11, Nr2c2, Relt, Rttn, Xrn1, Tnni3k, 2610028H24Rik, Clec4b2,
Tmem50b, Tnfsf15, Elfn1, Ddhd1, Rps6ka5, Kcnc2, Smchd1, Mknk1, Anapc2, Clec2i, Zbtb8a, Krt9, Pou5f1, Obsl1, Zfp595, Alpk1, Ywhae, Fam187b, Bag2, Rbm45, Tph1, Klri1, Pard3, Or4x6, Aup1,
Skor1, Scamp1, Mmp11, C7, Pdss1, Atad5, Usp44, Ermardl2, Nos3, Bnip2, Eci2, Padi2, Thumpd2, Necab2, Stx16, Mgat3, Defa21, Ddx19a, Nedd9, Hectd2, Srsf10, Or4f6, 2900092C05Rik, Tas2r115, Mau2,
Lmbr1l, Txnl1, Zdhhc17, Bbs5, Ppef1, Zfp953, Pak4, Tial1, Bcat2, Nrg4, Gk5, Clasp1, Kctd18, Lbhd1, Pcbp1, Wsb1, Ankra2, Cd209d, Apbb1ip, Tnfaip1, Or4x15, Iscu, Zfp160, Fam76a, Cep164,
Cdh5, Atg12, Sik3, Katnbl1, Abr, Smim8, Or4x12, Itgb4, Tia1, Defa17, Tas2r113, Mia2, Cnn3, Fblim1, Sec24c, Lifr, Resp18, Jarid2, Ift81, Luc7l, Ccdc82, Nup107, Parp12, Ang, Ssr1,
Ica1l, Coa5, Tmem240, Tmem41b, Dock1, Ildr2, Zfp738, Garem2, Mroh7, Ccdc50, Slc25a36, Ttc32, Parp2, Trim33, Cct7, Tas2r103, Sox6, Pot1b, Ppp1r11, Fxyd1, Wnt16, Pde4c, Tnfaip8l2, Cyp4a10, Spink1,
Paip2, Wdr19, Mlxipl, Ift88, Defa25, Acot8, Rasal3, Vps54, Tent2, Pparg, Spats1, Zic3, Sp110, Cyp1a1, Pnisr, Senp6, Disp1, Stimate, Cplane1, Trit1, Duoxa1, Rif1, Fuom, Glmn, Clptm1l,
Pfas, Mfsd8, Tamalin, Tubgcp3, Wdr75, Phf20l1, Atp6v0a2, Ankzf1, Tmem80, Defa22, Strada, Mylk4, Kars1, Dph5, Sectm1b, Fam76b, Dgke, Dgkd, Acot2, Lrch3, Crygs, Rictor, Stra8, Col4a3, Tiam1,
Defa32, Cyth3, Apbb3, Nup43, Mtmr1, Defa29, Rxrb, Senp5, Wtap, Map3k2, Zswim3, Usp45, Slc6a16, Nup54, Zcchc8, Sycp2l, Rab28, Anapc4, Megf8, Sin3b, Iffo1, Prpf39, Lima1, Cyp4a32, Fam219a,
Clec2h, Il11ra2, Brwd1, Tas2r117, Nudt1, Fbxl15, Srcap, Mknk2, Bag4, Rab38, Pou2f1, Dicer1, Duox1, Pfkfb1, Usf1, Gtf2h4, Fancm, Strip1, Folr2, Myef2, Pkd2, Cyp4a30b, Pstpip1, Syce3, Mafg,
Tmem248, Cd209c, Tsku, Zfp280c, B3glct, Ccnl2, Eogt, Itsn1, Lman2, Aff3, U2surp, Rev1, Defa35, Pard3b, Dmtf1, Sectm1a, Cd209b, Qrich1, Rpain, Map4k5, Pdia6, Sdc3, Dnhd1, Senp7, Armcx4,
Pafah1b1, Sfswap, Thoc1, Ilkap, Orc2, Atxn3, Ehmt1, Colq, Aldh4a1, Exog, Med12l, Ranbp17, Traf5, Cfhr1, Pigl, Defa41, Pmp22, Gfap, Srsf2, Adat2, Tmem53, Mapk8, Exosc9, Zmym4, Sap18,
Etaa1, Arid5b, Ggt1, Bdh2, Armh1, N4bp2l1, Dzip1, Lsm1, Rprm, Nemp2, Coro7, Ang6, Gpr108, Il23r, Eya4, Zfp652, Abca2, Alg9, Etnk2, Lgals7, Zfp655, Dus1l, Lrrc1, Ccl9, Rps4x,
Ankrd9, Gnai2, Msh6, Sun1, Rnase4, Tmem239, Slc25a22, Inmt, Atp2b2, Sec61b, Atat1, Pcgf6, Zfy1, Thoc6, Agmat, Zfp451, Zmym2, Cfap221, Dph7, Eid2b, Defa2, Ces4a, Dnm1, Klrh1, Fbxo3,
Ap2a2, Upf3a, Ipo5, Lysmd4, Zfp182, Gse1, Plxna1, Srrm1, Oplah, Atp13a1, Hsf2, Irf2bp1, Defa37, Zfp78, Fgr, Neo1, Or4x13, Clec4b1, Usp24, Rassf4, Il11ra1, Man2a2, Fnbp4, Prkd3, St6galnac5,
Trpc1, Uaca, Yif1b, Tbcel, Hif1an, Clec4a3, Myl7, Gpatch8, Klre1, Defa3, Mstn, Klhl41, Ryk, Zng1, Luc7l3, Drc8, Birc7, Cyp27a1, Or4x18, Stox2, Atp5f1e, Defb25, Clec2g, Tas2r109, Anxa11,
Defa20, Rbfox2, Tbp, Sugp2, Zfp541, Pex1, Kiz, Ahi1, Pax8, Nup210, Gramd4, Map3k12, Kctd9, Smyd3, Golgb1, Ccl6, 4933424G06Rik, Tas2r123, Tor4a, Atp1a3, Plekhh2, Samd11, Zkscan8, Rab2b, Exosc8,
Naa16, Pde6c, Hmgn3, Lnp1, Mael, Prr7, Rab12, Stradb, Ints6l, Defa27, Pgc, Rnf115, Mettl22, Eci3, Nrros, Ift20, Arap3, 6030468B19Rik, Vwa8, Mark3, Syt12, Il10rb, Ermard, Fads6, Vamp4,
Lpar2, Flvcr1, Vps13a, Ceacam9, Camta2, Slc35g3, Plxnb1, Cspg4, Nol7, Zfp512b, Nop10, Abcb7, Cyp2e1, Cmtr1, Chka, Polr2f, Npepl1, Lrp12, Clec2d, Hilpda, Defa26, Dpf3, Ankrd13c, Mdk, Cfap61,
Tcf25, Tnrc6a, Exosc10, Sf3b1, Xiap, Atg14, Perm1, Ovgp1, Defa40, Tspan7, Rragb, Tas2r125, Prkcz, Brd9, Cflar, Dcun1d4, Ascl1, Bcorl1, Nphp3, Wdr64, Dop1a, Tarbp1, Wdr91, Fabp1, Tlx2,
Nemp1, Cep350, Zfp513, Mbtd1, Ythdc2, Ccdc88b, Zfy2, Hoxa10, Brd2, Srgap2, Thyn1, Setx, Clk4, Carf, Clec4a4, Nhsl2, Scnm1, Ccdc14, Rsbn1l, Rint1, Cacng3, Ccdc57, Usp28, Dhx35, Or4x11,
Hps4, Smarca4, Cnot9, Tmem107, Rnpc3, Tomm40, Cd209e, Cacna1d, Limk1, Afdn, Ceacam15, Vps36, Khdc4, Peg3, Cenpv, Defa34, Prkcg, Eri1, Ajuba, Brwd3, Rassf2, Tacc3, Rc3h1, Polr3f, Pdxk,
Slc34a3, Sec31b, Ercc5, Osm, Rfxap, Plcg1, Stk35, Ccdc24, Defa33, Txlng, Atg2b, Arhgef39, Sh3bgrl3, Spaca5, Rad54l2, Smad4, Rhot2, Wdr90, Xpa, Tm2d1, Tapt1, Nit2, Sbf1, Ttc17, Spaar,
Zbtb40, Igf1r, Acot3, Stk32c, Card10, Mrps28, Paqr4, Trmt11, Pdzk1, Paxbp1, Cdk3, Acbd3, Pon2, Vwa3b, Mdc1, Arhgap42, Dhrs2, Asxl1, Hectd3, Syt15, Vcpkmt, Zfp383, Snapc1, Pam16, Hsd17b8,
Jph3, Ppp6r1, Gpr173, Pomt1, Cd209a, Phldb1, Rbm28, Epb41, Pjvk, Bbs2, Snapc1l, Crb1, Dnah10, Pde8a, Cog1, Usp49, Csrnp1, Rbm26, Osbpl2, Zfp266, Prdm5, Gsap, Hgsnat, Nf2, Catspere1,
Dmtf1l, Adpgk, Fnbp1, Pgbd1, Gnmt, Slc25a14, Sap18b, Mre11a, Zc3h7a, Naa40, Gatad1, Stk31, Kctd11, Tmbim1, Myo1a, Ang4, Cfap69, Bltp1, Col4a5, Shfl, Neil1, Sh3kbp1, Luc7l2, Rtel1, Aldh1l1,
Calr, Rtl5, Clec2e, Ndufaf5, Ptbp2, Hspbap1, Sema4g, Zdhhc6, Otud7a, Fhip2a, Angel2, Atp11a, Piezo1, Dock5, Dpy19l2, Parp6, Defa5, Rbsn, Abhd18, Wbp1, Las1l, Sec61a2, Klri2, Rit1, Scamp4,
Zfp423, Tulp3, Cxcr2, Tbrg1, Tmem134, Spata7, Nphp1, Ptcd3, Gpatch2l, Mysm1, Dcaf8, Ercc3, Ang5, Fam221a, Dcun1d2, Htra2, Dnm1l, Zfp457, Nr2e1, Pot1a, Malt1, Lpar3, Tbc1d22a, Zfp354c, Rbms2,
Kdm5d, Flvcr2, Rnf146, Srsf11, Crebzf, Ccdc180, Rcor3, Ssr4, Slc25a27, Smc6, Ikbkb, Pias2, U2af1l4, Micu3, Hsd17b3, Nwd2, Sp2, Adat3, Meis1, Dennd6a, Rmp64, Prr14l, Cps1, Ly6g5b, Armc2,
Pan3, Carmil3, Phf10, Ppp6r3, Sec16b, Ankrd33b, Phc3, Acot5, Nrg3, Ankdd1a, Wdr45, Supv3l1, Ang2, Gcfc2, Epb41l5, Crb3, Osbpl9, Arglu1, Slc19a1, Ankrd10, Defa42, Mrrf, Defa36, Pkd1, Tmed9,
Slc39a4, Nktr, Zic4, Cryzl1, Lcn9, Itih4, Pou6f1, Loxl2, Tpp2, Mmp13, Spg7, Ebag9, Akr1d1, Clec4a2, Rbm25, Tas2r129, Hnrnpdl, Akap7, Med23, Ppp2r1b, Guca2a, Zcchc4, Atp8b4, Defa38, Rnf26,
Dennd3, Odf2l, Npepps, Ninj2, Nsmce4a, Clec4a1, Mterf2, Fam204a, Tmem179, Ccdc146, Ppwd1, Vwa3a, Cd46, Zfp251, F2rl3, Rbbp6, Rnf32, Zranb2, Wdr33, Kat8, Lrrc39, Defa43, Tcea3, Spag5, Zfp961,
Or1q1, Dvl3, Syk, Dtna, Rapgef3, Cyp4a31
